GO term: protein serine kinase activity
Species: Candida albicans SC5314
Database: Gene Ontology annotations
Description: Catalysis of the reactions: ATP + protein serine = ADP + protein serine phosphate.
Identifier: GO:0106310
Synonyms: protein-serine kinase activity
Parent terms: is a protein kinase activity
Aspect: molecular function
Evidence codes: IDA direct assay; IEA electronic annotation

Genes annotated directly (2):
- PKC1 (protein kinase C): enables, IDA PMID:8813761
- CKA1 (casein kinase 2 catalytic subunit): enables, IEA
